Organism: Homo sapiens
Source: Harmonizome dataset GeneRIF Biological Term Annotations
Set type: biological term
Association: gene-biological term associations from literature-supported statements describing functions of genes
Measurement: association by literature curation

Genes (56):
DDC, KNG1, AR, SHOX, KITLG, PTGS2, NDC80, REG4, HSD11B1, PAPPA, COMP, ANOS1, ESR1, ESR2, FGFR3, BDNF, RUNX2, INHA, PTGS1, CMA1, FGF2, GLI1, NUF2, ADRB2, IGFBP2,
LAMC1, STC1, PAX6, DLGAP5, INPPL1, CD163, GDF2, MMP9, SKA2, DHPS, GFPT1, FOXP2, PTH2R, GFRA2, GFRA1, NEWENTRY, TNR, SPAG9, GDF7, IHH, BMP2, DSCAM, GH1, MMP2, SENP6,
VEGFA, PTH1R, ERH, WNT9A, SKA1, TLR4

Gene set: plate
